Signaling by Hippo
Homo sapiens, miEAA, miRPathDB Reactome mature

microRNAs (11):
hsa-miR-6730-5p, hsa-miR-101-5p, hsa-miR-138-5p, hsa-miR-1256, hsa-miR-562, hsa-miR-103a-3p, hsa-let-7b-5p, hsa-miR-651-3p, hsa-miR-653-5p, hsa-miR-488-3p, hsa-miR-221-3p
